GO term: natural killer cell differentiation
Species: Macaca mulatta
Database: Gene Ontology annotations
Description: The process in which a relatively unspecialized cell acquires the specialized features of a natural killer cell.
Identifier: GO:0001779
Synonyms: NK cell differentiation
Parent terms: is a lymphocyte differentiation; is a natural killer cell activation
Aspect: biological process
Evidence codes: IBA biological aspect of ancestor; IEA electronic annotation

Genes annotated directly (1):
- AXL (AXL receptor tyrosine kinase): involved in, IBA

Genes annotated directly: involved in, IEA (6):
KAT7 NFIL3 PBX1 PTPRC RABL3 TOX
